protein localization to T-tubule (GO:0036371)
Homo sapiens, miEAA, GO Annotations indirect mature

microRNAs (21):
hsa-miR-615-3p hsa-miR-4747-5p hsa-miR-204-3p hsa-miR-5196-5p hsa-miR-4646-5p hsa-miR-335-5p hsa-miR-935 hsa-miR-30e-5p hsa-miR-30a-5p hsa-miR-193b-3p hsa-miR-7849-3p hsa-miR-193a-3p hsa-miR-877-3p hsa-miR-2681-5p hsa-miR-30d-5p hsa-miR-122-5p hsa-miR-342-3p hsa-miR-30b-5p hsa-miR-30c-5p hsa-miR-647 hsa-miR-1285-5p
